# rhamnogalacturonan I biosynthetic process

Organism: Arabidopsis thaliana
Source: Gene Ontology annotations
Aspect: biological process
Evidence codes: IBA biological aspect of ancestor; IGI genetic interaction; IMP mutant phenotype

The chemical reactions and pathways resulting in the formation of rhamnogalacturonan I component of pectin, a rhamnose-rich pectic polysaccharide.

Genes annotated directly (3):
- AT1G28240 (strawberry notch protein (DUF616)): acts upstream of or within, IMP PMID:30228108 | involved in, IBA
- GAUT11 (galacturonosyltransferase 11): acts upstream of or within, IMP PMID:30228108
- IRX14 (Nucleotide-diphospho-sugar transferases superfamily protein): acts upstream of or within, IGI with AT1G28240 PMID:30228108

Shown not to apply (1):
- RHD1 (NAD(P)-binding Rossmann-fold superfamily protein): involved in, IMP PMID:16500990

Identifier: GO:0010246
Synonyms: rhamnogalacturonan I anabolism; rhamnogalacturonan I biosynthesis; rhamnogalacturonan I formation; rhamnogalacturonan I synthesis
Parent terms: is a rhamnogalacturonan I metabolic process; is a cell wall polysaccharide biosynthetic process
